GO term: transketolase or transaldolase activity
Species: Arabidopsis thaliana
Database: Gene Ontology annotations
Description: Catalysis of the transfer of an aldehyde or ketonic group from one compound (donor) to another (acceptor).
Identifier: GO:0016744
Synonyms: transferase activity, transferring aldehyde or ketonic groups
Parent terms: is a transferase activity
Child terms with annotated genes: acetolactate synthase activity (3); transaldolase activity (2); transketolase activity (2); 1-deoxy-D-xylulose-5-phosphate synthase activity (3); 2-succinyl-5-enolpyruvyl-6-hydroxy-3-cyclohexene-1-carboxylic-acid synthase activity (1)
Aspect: molecular function
Evidence codes: IBA biological aspect of ancestor

Genes annotated directly (3):
- CLA1 (Deoxyxylulose-5-phosphate synthase): enables, IBA
- DXPS1 (1-deoxy-D-xylulose 5-phosphate synthase 1): enables, IBA
- DXPS3 (1-deoxy-D-xylulose 5-phosphate synthase 3): enables, IBA

Further genes annotated to more specific terms (8):
AT1G12230, AT2G31810, AT2G45290, AT3G60750, CSR1, PHYLLO, TRA2, VAT1
